Structure: colon epithelium
Species: Mus musculus
Database: Alliance of Genome Resources curated wild-type expression
Identifier: EMAPA:18941
Parent terms: is a large intestine epithelium; part of colon mucosa
Aspect: anatomical structure

Genes expressed here (43):
- Adamts15 (ADAM metallopeptidase with thrombospondin type 1 motif 15): (TS28, immunohistochemistry) PMID:24220035
- Apoa1 (apolipoprotein A-I): (TS27, immunohistochemistry) PMID:34348153
- Ca12 (carbonic anhydrase 12): (TS28, immunohistochemistry) PMID:14983512
- Cdkn1c (cyclin dependent kinase inhibitor 1C): (TS25, immunohistochemistry) PMID:11677056
- Cdx1 (caudal type homeobox 1): (TS27, immunohistochemistry) PMID:11040183; (TS28, immunohistochemistry) PMID:11040183
- Cdx2 (caudal type homeobox 2): (TS27, immunohistochemistry) PMID:11040183; (TS28, immunohistochemistry) PMID:11040183; 2 more
- Chga (chromogranin A): (TS27, immunohistochemistry) PMID:34348153; (TS28, immunohistochemistry) PMID:34348153; 1 more
- Ctnnb1 (catenin beta 1): (TS28, immunohistochemistry) PMID:24923387
- Dclk1 (doublecortin-like kinase 1): (TS27, immunohistochemistry) PMID:34348153; (TS28, immunohistochemistry) PMID:34348153
- Dlg1 (discs large MAGUK scaffold protein 1): (TS25, knock-in reporter) PMID:11238884; (TS25, immunohistochemistry) PMID:11238884
- Ezr (ezrin): (TS28, immunohistochemistry) PMID:24923387
- Fgfr2 (fibroblast growth factor receptor 2): (TS24, RNA in situ) PMID:7655084
- Gnat3 (G protein subunit alpha transducin 3): (TS28, RNA in situ) PMID:24367558
- Gpa33 (glycoprotein A33 transmembrane): (TS28, immunohistochemistry) PMID:10960348; (TS28, western) PMID:10960348
- Hint1 (histidine triad nucleotide binding protein 1): (TS28, RNA in situ) PMID:12748294
- Hltf (helicase-like transcription factor): (TS28, knock-in reporter) PMID:22452792
- Hnf4a (hepatic nuclear factor 4, alpha): (TS25, immunohistochemistry) PMID:16618389
- Hr (Hr, lysine demethylase and nuclear receptor corepressor): (TS26, RNA in situ) PMID:10536052
- Isl1 (ISL1 transcription factor, LIM/homeodomain): (TS28, immunohistochemistry) PMID:21220053
- Klf5 (Kruppel-like transcription factor 5): (TS28, RNA in situ) PMID:9973612
- Klf6 (Kruppel-like transcription factor 6): (TS24, RNA in situ) PMID:11472850
- Krt19 (keratin 19): (TS28, knock-in reporter) PMID:11062258; (TS28, immunohistochemistry) PMID:24923387
- Krt8 (keratin 8): (TS28, immunohistochemistry) PMID:23620512
- Lims1 (LIM and senescent cell antigen-like domains 1): (TS24, RNA in situ) PMID:12651156
- Muc2 (mucin 2): (TS28, immunohistochemistry) PMID:34348153
- Myo1a (myosin IA): (TS28, immunohistochemistry) PMID:9933937
- Pde2a (phosphodiesterase 2A, cGMP-stimulated): (TS28, immunohistochemistry) PMID:19506089
- Pdgfa (platelet derived growth factor, alpha): (TS28, knock-in reporter) PMID:25166724
- Pla2g1b (phospholipase A2, group IB, pancreas): (TS28, RNA in situ) PMID:11313018
- Pls1 (plastin 1 (I-isoform)): (TS28, immunohistochemistry) PMID:24923387
- Psap (prosaposin): (TS28, RNA in situ) PMID:7992842
- Psca (prostate stem cell antigen): (TS25, RNA in situ) PMID:11238029
- Ptpn23 (protein tyrosine phosphatase, non-receptor type 23): (TS28, knock-in reporter) PMID:19378249
- Reg3b (regenerating islet-derived 3 beta): (TS28, RNA in situ) PMID:21681751
- Reg3g (regenerating islet-derived 3 gamma): (TS28, RNA in situ) PMID:21681751
- Retnlb (resistin like beta): (TS28, RNA in situ) PMID:11209052
- Scin (scinderin): (TS28, immunohistochemistry) PMID:9819354
- Slc6a14 (solute carrier family 6 (neurotransmitter transporter), member 14): (TS28, RNA in situ) PMID:11447016
- Smad3 (SMAD family member 3): (TS28, knock-in reporter) PMID:9753318
- Spire2 (spire type actin nucleation factor 2): (TS28, RNA in situ) PMID:20723621
- Sst (somatostatin): (TS28, immunohistochemistry) PMID:21220053
- Stk16 (serine/threonine kinase 16): (TS28, RNA in situ) PMID:9817935
- Tff3 (trefoil factor 3, intestinal): (TS26, immunohistochemistry) PMID:28485250; (TS25, immunohistochemistry) PMID:28485250; 1 more
